abnormality of hindbrain morphology
Homo sapiens, Harmonizome dataset HPO Gene-Disease Associations

An abnormality of the hindbrain, also known as the rhombencephalon. (Human Phenotype Ontology, HP_0011282)

Link: http://compbio.charite.de/hpoweb/showterm?id=HP:0011282
Set type: phenotype
Association: gene-phenotype associations by mapping disease genes to disease phenotypes
Measurement: association by data aggregation

Genes (606):
B3GNT1, POLG, SETX, SALL1, PCNA, ASS1, TSEN34, ERCC3, IFT27, WASHC5, COX20, ARL6, PRRX1, MT-ND6, GTF2IRD1, PIK3CA, POMGNT2, MECP2, NDUFS1, SLC25A1, FTO, ROGDI, ABHD12, MTRFR, NIPBL,
NPHP1, GAN, CTSD, BCS1L, CLN5, PRPS1, ATN1, AHI1, POLR3A, PROKR2, GPSM2, SLC25A19, RBBP8, RAB3GAP2, ATXN1, PDE8B, NOTCH3, PAFAH1B1, SUOX, AHDC1, EBP, ANOS1, CRPPA, GJC2, ACO2,
TUBB4A, ELN, ABCD1, ETHE1, COG5, OFD1, RPGRIP1, ATP1A2, DYNC1H1, UROC1, BCKDHA, WHRN, IFT140, MEF2C, ALG3, SKI, SLC16A2, TTBK2, TUBB, ZNF423, GTF2I, NKX2-1, GLB1, ZSWIM6, PSAP,
GUCY2D, ATP6V0A2, B9D2, VPS53, ADGRG1, HARS1, SACS, CAV1, MT-ND4, DOK7, PTF1A, PPT1, CA8, VARS2, RNU4ATAC, SOX3, AKT1, ITPR1, RTEL1, GRM1, EPG5, SRD5A3, PDHX, MT-ND5, NDP,
RAB27A, POMT2, SMARCA4, RDH12, FOXRED1, RAB18, CHD7, COG4, MCOLN1, TSEN2, CLN6, SPG21, PCDH15, TTPA, POMT1, BSCL2, MPV17, PIEZO2, KRAS, MBTPS2, LETM1, CHRND, USH2A, ADGRV1, WWOX,
MPZ, OPA3, NDUFS3, TGFBR2, BBS5, MT-TK, PHYH, PDYN, NDUFS2, SPG7, UQCRQ, MT-TF, BMP4, ASPNAT, PRNP, B4GALNT1, TTC19, PAX2, PANK2, FGFR3, POMK, ZFYVE26, ABHD5, RPS6KA3, ACY1,
NPHP3, GJB6, BBS1, KCTD7, MBD5, ERCC1, SURF1, NDUFAF6, TUBB2B, SOX11, HSD17B4, SIX3, B4GALT1, RRM2B, CASK, TCTN2, QARS, ITM2B, OPHN1, HHAT, OCLN, CRX, SPR, FASTKD2, TRIM32,
TCF4, NDUFS8, TGFBR1, RPE65, HDAC8, ATXN2, SLC20A2, USH1C, DHCR7, PMM2, TFAP2A, MARS2, TPP1, VRK1, NEK1, AUH, NME1, SYT14, CDKN1C, GPI, ATXN8OS, MT-CO3, MGME1, PIK3R5, GLI3,
SPART, COA5, CDH23, VPS13B, RD3, BEAN1, VAMP1, TMCO1, LARS2, UCHL1, LIMK1, MT-TS2, WDPCP, FUZ, SDHD, TUBA1A, ADSL, DYNC2H1, HDAC6, IFT172, ZNF335, CYP27A1, RPGRIP1L, CSPP1, PTS,
PEX16, PRICKLE2, ATXN8, TERT, FGFR1, ATR, KIF1A, SLC39A4, HEPACAM, MT-TW, TTC8, NSD1, NDUFA9, NDUFA1, CEP164, BBS7, WNT1, CHCHD10, APTX, CPS1, ABCB7, APOB, GAMT, ELOVL4, TRAPPC9,
PDP1, KCNQ1OT1, CACNA1A, ERCC2, SEPSECS, DHFR, MYH3, TPK1, CPLANE1, RAD50, SDHB, ALDH5A1, CEP41, NDUFAF5, PAX6, TWNK, PRICKLE1, TSFM, L1CAM, SLC1A3, RAD21, COG8, STUB1, NDUFAF2, DPM2,
B9D1, NDUFA12, CSTB, TACO1, PLG, FXN, FKTN, SERAC1, POLG2, CC2D2A, TMEM70, MMADHC, WDR45, BCAP31, GJA1, NAGA, DBT, DLAT, PNP, CIB2, MT-TL1, JAM3, GPC3, MKS1, ATP8A2,
AP1S2, BBS4, PGM3, NDUFS6, POR, NDUFS4, GBA1, ALMS1, COX15, SUMF1, KCNJ13, FA2H, NMNAT1, NEU1, CTDP1, NDUFA10, LCA5, HARS2, SMC1A, RNASET2, LMNB1, SDHA, DCX, PEX6, RNF168,
BAZ1B, NPC2, FMR1, TINF2, TMEM138, SIL1, ARL13B, HMGA2, SLC52A3, RNF216, PLA2G6, TBC1D24, KCNC3, TCN2, ZNF592, SLC33A1, SOX10, RNASEH2A, CACNB4, PDZD7, TBL2, SOX2, MKKS, ANO10, DNAJC19,
CEP57, RPIA, LRAT, UBE3A, MTTP, ERCC8, EXOSC3, PSAT1, NDE1, CP, RUBCN, AAAS, GNAQ, XPA, USH1G, GRN, ERCC6, TMEM231, ADA2, SCARF2, HEXB, SLC19A2, ELOVL5, KLLN, NFIX,
IMPDH1, BUB3, LRPPRC, RARS2, ATPAF2, ERCC4, HCN1, PHGDH, ERF, CTC1, TBP, DNAJC5, GCH1, SDHC, RXYLT1, PIGN, PDE6D, CHRNG, IQCB1, SEMA3E, ATP2B3, COL4A1, SLC19A3, SLC9A6, MT-TH,
FLVCR2, NSD2, CHRNA1, PLP1, COX10, HTRA1, COX14, NDUFV1, TMEM67, FOXC1, SMC3, BBS10, CAMTA1, CDR3, GBA2, SLC17A5, FKRP, NELFA, EVC, STT3A, SCN1A, TUBGCP6, BTD, COQ2, MT-CO2,
MFSD8, HRAS, SMARCE1, COQ8A, GJB1, POMGNT1, FLNA, LAMA1, SC5D, MYO7A, TGM6, CLN8, LARGE1, PTEN, FTL, GJB2, ATP1A3, OTX2, CLPP, DLD, FBN1, MRE11, SCN8A, GMPPB, BUB1,
CLCN2, DPM1, EEF2, POLR3B, MT-ND1, NDUFB3, ALG6, SPATA7, LEMD3, LZTFL1, FIG4, TMEM216, AMACR, COL18A1, BCKDHB, PPP2R2B, MTFMT, DNMT1, HYLS1, TMEM237, MT-CO1, ATXN10, BBS9, NDUFV2, SFXN4,
MAN2B1, ARID1A, KIF7, MT-TQ, TCTN1, NDUFB9, PIGT, PNPLA6, ATXN7, SLC6A19, PORCN, PET100, KIF1C, MLC1, ARSA, AP4E1, LAMB1, SPTBN2, NDUFA11, TH, SMAD4, GPC4, ATXN3, L2HGDH, VHL,
CLN3, MT-TE, ABCC8, PIGA, CEP290, SLC2A1, GSS, COQ9, FGFR2, DARS2, NDUFAF4, INPP5E, RFC2, BBS2, SPTAN1, FBXL4, CDKL5, MPL, ABAT, HESX1, CCDC22, PRKCG, KCNA1, DOCK7, ASL,
RBM10, DKC1, HYCC1, FGF14, TTR, NOTCH2, AIPL1, ATM, TERC, DOCK6, EDNRB, SDHAF1, MYO5A, ERCC5, ASXL1, CYP7B1, KCNJ10, TBC1D20, NDUFAF3, GOSR2, ASNS, SUCLG1, SLC52A2, TECPR2, STT3B,
H19, TCTN3, WFS1, AP4M1, CLIP2, SCARB2, EVC2, VLDLR, WDR81, SMARCB1, KCND3, NDUFS7, PNKP, AFG3L2, TDP1, AARS2, RBM8A, NPC1, FARS2, NDUFA2, MT-TS1, CTSF, TRAPPC11, ARID1B, CUL4B,
NOP56, MVK, RAPSN, NRAS, CHMP1A, SLC46A1, C19orf12, COX6B1, GFAP, NF2, PMP22, OTC, B3GALNT2, NDUFAF1, CRB1, PDHA1, TULP1, PGK1, ALX4, ATCAY, PRF1, RAB3GAP1, VANGL1, NUBPL, BBS12,
LYST, SPG11, OPA1, BUB1B, GDF6, TSEN54
